# gamete generation

Organism: Macaca mulatta
Source: Gene Ontology annotations
Aspect: biological process
Further genes annotated only to more specific terms: 349
Evidence codes: IBA biological aspect of ancestor; IEA electronic annotation

The generation and maintenance of gametes in a multicellular organism. A gamete is a haploid reproductive cell.

Genes annotated directly (3):
- DDX3X (DEAD-box helicase 3 X-linked): involved in, IBA
- DDX3Y (DEAD-box helicase 3 Y-linked): involved in, IBA
- DDX4 (DEAD-box helicase 4): involved in, IBA

Genes annotated directly: involved in, IEA (11):
- A0A5F8ASQ7
- GGN (gametogenetin)
- LOC705611
- MCM9 (minichromosome maintenance 9 homologous recombination repair factor)
- NR6A1 (nuclear receptor subfamily 6 group A member 1)
- SPATA22 (spermatogenesis associated 22)
- SPIN1 (spindlin 1)
- SPIN2B (spindlin family member 2B)
- SPIN3 (spindlin family member 3)
- SPIN4 (spindlin family member 4)
- YTHDF2 (YTH N6-methyladenosine RNA binding protein F2)

Identifier: GO:0007276
Parent terms: is a multicellular organismal reproductive process; part of sexual reproduction
Child terms with annotated genes: germ cell development (206); female gamete generation (68); primordial germ cell migration (1); male gamete generation (288)
